PD227789
Homo sapiens, Probes & Drugs

Targets (5):
- ALDH1A1 (aldehyde dehydrogenase 1 family member A1): biochemical pActivity 4.4
- AMPC: biochemical pActivity 6.2
- MAPT (microtubule associated protein tau): biochemical pActivity 4.6
- POLB (DNA polymerase beta): biochemical pActivity 6.1
- RORC (RAR related orphan receptor C): biochemical pActivity 4.45
